# determination of liver left/right asymmetry

Organism: Homo sapiens
Source: Gene Ontology annotations
Aspect: biological process
Evidence codes: IMP mutant phenotype

Determination of the asymmetric location of the liver with respect to the left and right halves of the organism.

Genes annotated directly (6):
- CCDC39 (coiled-coil domain 39 molecular ruler complex subunit): involved in, IMP PMID:22693285
- CCDC40 (coiled-coil domain 40 molecular ruler complex subunit): involved in, IMP PMID:22693285
- DNAAF1 (dynein axonemal assembly factor 1): involved in, IMP PMID:19944405
- NPHP3 (nephrocystin 3): involved in, IMP PMID:20007846
- PKD2 (polycystin 2, transient receptor potential cation channel): involved in, IMP PMID:21719175
- ZIC3 (Zic family zinc finger 3): involved in, IMP PMID:9354794

Identifier: GO:0071910
Parent terms: is a determination of left/right symmetry; part of liver development
